Compound: SB 228357
Species: Homo sapiens
Database: Probes & Drugs

Targets (26):
- ALOX15 (arachidonate 15-lipoxygenase): biochemical pActivity 4.7
- BLM (BLM RecQ like helicase): biochemical pActivity 4.35
- CHRM1 (cholinergic receptor muscarinic 1): biochemical pActivity 4.75
- CYP1A2 (cytochrome P450 family 1 subfamily A member 2): biochemical pActivity 5.52
- CYP2C19 (cytochrome P450 family 2 subfamily C member 19): biochemical pActivity 5.0
- CYP2C9 (cytochrome P450 family 2 subfamily C member 9): biochemical pActivity 5.55
- CYP2D6 (cytochrome P450 family 2 subfamily D member 6 (gene/pseudogene)): biochemical pActivity 5.64
- CYP3A4 (cytochrome P450 family 3 subfamily A member 4): biochemical pActivity 5.6
- GMNN (geminin DNA replication inhibitor): biochemical pActivity 4.9
- HIF1A (hypoxia inducible factor 1 subunit alpha): biochemical pActivity 5.4
- HTR2A (5-hydroxytryptamine receptor 2A): antagonist; biochemical pActivity 6.95; cellular pActivity 6.9
- HTR2B (5-hydroxytryptamine receptor 2B): antagonist; biochemical pActivity 8.05; cellular pActivity 8.0
- HTR2C (5-hydroxytryptamine receptor 2C): antagonist; biochemical pActivity 9.05; cellular pActivity 8.5
- KDM4E (lysine demethylase 4E): biochemical pActivity 5.05
- KMT2A (lysine methyltransferase 2A): biochemical pActivity 5.12
- LEF: biochemical pActivity 5.1
- LMNA (lamin A/C): biochemical pActivity 5.0
- MAPT (microtubule associated protein tau): biochemical pActivity 5.52
- MEN1 (menin 1): biochemical pActivity 5.12
- NFKB1 (nuclear factor kappa B subunit 1): biochemical pActivity 5.95
- PMP22 (peripheral myelin protein 22): biochemical pActivity 5.07
- RORC (RAR related orphan receptor C): biochemical pActivity 4.9
- TDP1 (tyrosyl-DNA phosphodiesterase 1): biochemical pActivity 4.5
- THPO (thrombopoietin): biochemical pActivity 4.8
- TP53 (tumor protein p53): biochemical pActivity 4.8
- TSHR (thyroid stimulating hormone receptor): biochemical pActivity 5.2
